Organism: Homo sapiens
Source: Harmonizome dataset GeneSigDB Published Gene Signatures
Set type: PubMedID
Association: gene-PubMedID associations by PubMedID of publication reporting gene signature
Measurement: association by data aggregation

Genes (484):
CASC3, CENPW, SMC3, TARDBP, SMDT1, MYO19, PFDN6, ERH, KMT5A, DDX3X, TRIM28, DEK, SNRPG, ATP5F1C, METTL23, JAK2, MRPL32, COL4A1, ENY2, CASP1, CDC26, USP48, SSRP1, NOA1, MRPL11,
GCSH, ACADL, RBM14, DNTTIP2, H2AX, KRAS, ELOC, CSK, FMC1, TXNL1, USP15, PSMD1, ARIH1, POLE4, SF3A3, U2SURP, RNASEH2B, TOP1, EME1, RBMX, CFDP1, LEF1, CRMP1, RBM26, ODC1,
HMGB1, MTMR7, PHAX, HLA-DMB, EZR, FKBP3, DAZAP1, CRHR1, UBE2S, LCOR, AIMP1, SLC25A28, ORC6, ANKRD13C, PPP4R1, CA2, SAP18, STRAP, PSMC1, POLR2I, TRIM71, CCT5, PPIH, PSMA4, PSMC5,
UBE2I, NASP, NUS1, NR3C2, STRA13, NPM1, WNT6, NIT2, SOX11, IGF2BP1, SRF, CHKA, ATG7, ACIN1, AARSD1, ZNF706, PLRG1, APRT, CBX3, MRPL52, HNRNPM, A4GALT, COX5B, IL12B, TUBB3,
URB2, GAS1, G3BP1, SOD1, GTF3C5, ATP5MC1, HSP90AA1, GNAQ, TTC32, EIF3A, PRDX3, NIPBL, NUDCD2, ANKRD40, NOLC1, MRPL45, EIF3I, SNRPF, PKIG, SRSF9, MAPK8, PPP4C, TRAPPC9, ARID1A, CEP97,
IRAK1, BUB3, RBMX2, MRPS35, COX5A, ATRX, PRPF38A, BOK, TXN, LSM3, NDUFA10, ASF1A, HNRNPAB, PFDN4, FKBP4, TAF1, DENR, GTF2F2, CISD3, CISD1, INTS5, RAB3B, MRPL35, POP4, VDAC3,
HSP90AB1, PCLAF, FHL2, SERBP1, XPO1, TCP1, EMSY, NNAT, MRPS7, C1QBP, DNAJC15, GTPBP4, HNRNPA2B1, ALDH6A1, TOMM6, SRSF3, MED19, DHCR24, GABPB2, BCKDHB, CNOT6, HSPE1, SSB, RPS27L, HNRNPU,
CCNL2, RANBP10, NDUFB4, GTF3C6, IRF5, SNRPB2, SPCS2, RPL6, PPP1R2, PHACTR1, PSD, SNRNP25, ACP1, PBDC1, NOL6, MARCKSL1, PTRHD1, CCAR1, RAB11FIP1, AP3S2, CDK16, CLNS1A, PSIP1, EIF2B5, CETN2,
U2AF1, UCHL3, MTMR14, PLAA, CNIH4, NAP1L1, MRPL42, HNRNPL, GOT2, PABPN1, CCT4, HADH, TOMM20, TAF1D, LETM1, TSEN15, TMEM183A, P3H2, TESK2, H3-3A, SF3B4, FEM1B, HMGN5, EIF3G, NUP43,
HDGF, MLEC, PECAM1, TNPO3, USP10, RAN, SMARCB1, MAIP1, UCHL5, MFNG, PSMD11, SMC4, KAT5, ATP2A1, MYCBP, HDDC2, SF3A2, PSMA5, DONSON, FBL, RPL36, ORMDL2, UTP11, UBE2L3, STAB1,
ZDHHC3, SOD2, TIPIN, AKAP11, BOLA1, KCTD1, RANBP1, CSTF3, DTX2, TBCB, LIG4, HNRNPC, DPP4, EEF1G, KHDRBS1, CELF1, NDUFB8, DPY30, PRKAR2A, CYCS, MYH10, DCK, THOC7, PCSK2, PTPRU,
SMARCA5, ARL6IP1, CHCHD5, RALBP1, TMEM147, MAGOH, ASPH, CHCHD1, NHP2, PRKAR2B, U2AF2, RPL11, LY6E, H2AC4, THYN1, RPP30, CTBP2, SRSF2, CAPRIN1, PCNA, RNASEH2C, PPP1CC, HYPK, IQGAP2, SNRPC,
RPL3, CACYBP, NMT1, UQCR11, BANF1, G3BP2, TOMM22, STAT6, PABPC4, HNRNPR, SSBP1, ST3GAL6, EIF4G1, PRRC2C, GNL3, COX7B, CHUK, ZC3H15, DNAJC2, RBBP6, ELOVL6, PDAP1, CEP295, WWTR1, HS6ST1,
SNRPD1, MRPL18, METTL5, MYEF2, MAPRE1, ISOC2, EWSR1, CCDC86, DHX32, SCAMP3, HNRNPA3, NSMCE4A, TRIM27, NDUFC2, YBX3, NDUFB5, KDM1B, CCDC34, DBF4, C19orf47, COPS5, WNT3A, TPR, BCLAF1, NR2F1,
LSM6, EMG1, MPV17, TAGLN2, MRPL21, GOT1, TCOF1, ATP5F1B, PSMC4, SRRT, PSMD7, PPP1R14B, SFPQ, ETF1, DHRS3, SMC6, SMS, HPRT1, RPL7A, CCDC38, NDRG4, PDCD5, USP14, CHCHD3, ZP3,
MRPS12, AKT1, SLTM, BACC1, SEMA3E, HSPG2, IDH2, AMOT, CTCF, CKS2, PSMA7, FABP5, METAP2, TOMM7, ENO1, ALDH4A1, TEX30, LARP1, ECD, TSPO, RPL4, EIF1B, EIF1AX, TXNL4A, NME1,
PSMA1, MEX3A, F3, PROS1, CCT2, GKAP1, PPA1, YBX1, EIF4G2, COX20, AFP, ATP5MC3, ITGB1, FMR1, NDUFV2, CKS1B, MAPK1IP1L, DLG3, DPM1, RAD23B, TAGLN, TSN, RBM25, UBL3, DNAJA1,
DLAT, EED, MBD3, MIF, RABGGTA, FBXO42, MED4, PSMD12, PBRM1, MACROH2A1, PPIG, GATA4, MAGOHB, EXOSC8, CCDC6, AK2, NUDT21, POLR2D, SUPT20H, PPP2R1A, YLPM1, RPS19BP1, LAS1L, SMIM11, RFK,
NXF1, DDX18, SFXN1, LARP7, CDV3, NFYB, SLU7, HMGB2, ACAT2, NOL7, CD79B, ZNF106, VPS36, MTDH, FAM162A, NDUFAB1, IFI30, ATP5MK, MACF1, CENPS, ENTREP1, UQCRFS1, LXN, DDX5, FKBP1A,
XTBD1, POLR1D, HAO2, LSM2, COX7C, IL10, RMDN3, CAMK2G, ACTR10

Set: 18535662-TableS2b
Study: PMID:18535662
Link: http://genesigdb.org/genesigdb/signaturedetail.jsp?signatureId=18535662-TableS2b
